congenital factor X deficiency
Homo sapiens, GenCC gene-disease validity submissions

Identifier: MONDO:0009212

Genes (1):
- F10 (coagulation factor X): definitive (autosomal recessive, Ambry Genetics); definitive (autosomal recessive, ClinGen) PMID:1939653 PMID:1985698; strong (autosomal recessive, Labcorp Genetics (formerly Invitae)) PMID:10739370 PMID:10746568; supportive (autosomal recessive, Orphanet) PMID:15892863 PMID:26222694; 1 more
